calcium-dependent cell-cell adhesion
Macaca mulatta, Gene Ontology annotations

The attachment of one cell to another cell via adhesion molecules that require the presence of calcium for the interaction.

Identifier: GO:0016339
Parent terms: is a cell-cell adhesion
Aspect: biological process
Evidence codes: IBA biological aspect of ancestor; IEA electronic annotation; ISS sequence or structural similarity

Genes annotated directly (6):
- SELP (selectin P): involved in, IEA
- SELL (selectin L): involved in, IEA; ISS
- CDH17 (cadherin 17): involved in, IBA; ISS
- NLGN1 (neuroligin 1): involved in, IEA
- CDH13 (cadherin 13): involved in, IEA; IBA
- ATP2C1 (ATPase secretory pathway Ca2+ transporting 1): involved in, IEA

Genes annotated directly: involved in, IBA (20):
CDH1, CDH10, CDH11, CDH12, CDH15, CDH18, CDH19, CDH2, CDH20, CDH22, CDH24, CDH26, CDH3, CDH4, CDH5, CDH6, CDH7, CDH8, CDH9, PCDH12
